# initial mitotic spindle pole body separation

Organism: Schizosaccharomyces pombe
Source: Gene Ontology annotations
Aspect: biological process
Evidence codes: EXP inferred from experiment; IBA biological aspect of ancestor; IDA direct assay; IEA electronic annotation

The release of duplicated mitotic spindle pole bodies (SPBs) that begins with the nucleation of microtubules from each SPB within the nucleus, leading to V-shaped spindle microtubules. Interpolar microtubules that elongate from each pole are interconnected, forming overlapping microtubules. Capturing and antiparallel sliding apart of microtubules promotes the initial separation of the SPB.

Genes annotated directly (2):
- cut7 (kinesin-5 family plus-end directed microtubule motor, bimC subfamily Cut7): involved in, EXP PMID:1538784; IBA; IEA
- nuf2 (protein Nuf2): involved in, IDA PMID:31532702

Identifier: GO:0000073
Parent terms: is a spindle pole body separation; is a mitotic cell cycle process; part of mitotic spindle formation (spindle phase one); part of mitotic spindle pole body organization
